Pentose phosphate pathway
Rattus norvegicus, Reactome, Enrichment Map gene sets

Identifier: 10183805
Note: members projected from human orthologs

Genes (16):
- Dera (deoxyribose-phosphate aldolase)
- ENSRNOG00000063771
- G6pd (glucose-6-phosphate dehydrogenase)
- Pgd (phosphogluconate dehydrogenase)
- Pgls (6-phosphogluconolactonase)
- Pgm2 (phosphoglucomutase 2)
- Prps1 (phosphoribosyl pyrophosphate synthetase 1)
- Prps1l1 (phosphoribosyl pyrophosphate synthetase 1-like 1)
- Prps1l3 (phosphoribosyl pyrophosphate synthetase 1-like 3)
- Prps2 (phosphoribosyl pyrophosphate synthetase 2)
- Rbks (ribokinase)
- Rpe (ribulose-5-phosphate-3-epimerase)
- Rpia (ribose 5-phosphate isomerase A)
- Shpk (sedoheptulokinase)
- Taldo1 (transaldolase 1)
- Tkt (transketolase)
